Relations of Homo sapiens WDR74 in MSigDB transcription factor motif sets, through Pathway Commons

WDR74 has its expression controlled by ELK1; ETS1; GABPA; GABPB1; GABPB2.